# REH-haematopoietic and lymphoid tissue

Organism: Homo sapiens
Source: Enrichr library Achilles fitness
Set type: genes whose shRNA knockdown changes the fitness of a cancer cell line more than in other lines
Resource: http://www.broadinstitute.org/achilles

Fitness increased (80):
ABCC5 ACAA1 ACTR3 ACYP1 ADAMTS3 AK8 AP3D1 ARHGAP39 ARPC1B ATP1A1 CASP8AP2 CDC42 CDCA8 CENPA CLASP2 CNNM1 CRK CWC22 DARS1 DLX3 DUS3L ENPP2 ERCC6 ESPL1 FERMT1
GEMIN2 HBE1 HMOX2 HS6ST3 IL25 JOSD1 KDM1A KHDRBS1 KLRC4-KLRK1 KLRK1 LARGE1 LBR LRRFIP2 MAX MED28 MED4 MMP24 MS4A14 MYOC NAA15 NAA20 NDUFB4 NDUFS1 NPM1 NTRK3
OR52W1 PAFAH1B1 PCLO PDE1A PGK2 PI4KA PI4KAP2 PMPCB PPARGC1B PRG3 PRMT6 PRP4K PSEN2 PSMB5 PSMB6 RBBP6 SCD SLC30A8 SULT1C4 SYT10 TACC3 TMEM126B TNPO1 TRAFD1 UBC
UBL7 UFC1 WWOX ZBTB22 ZNF79

Fitness decreased (116):
- BARHL1 (BarH like homeobox 1)
- ZNF234 (zinc finger protein 234)
- CHRNA1 (cholinergic receptor nicotinic alpha 1 subunit)
- RSPH1 (radial spoke head component 1)
- MAPK4 (mitogen-activated protein kinase 4)
- MYL12B (myosin light chain 12B)
- WDR90 (WD repeat domain 90)
- PAX9 (paired box 9)
- BIRC8 (baculoviral IAP repeat containing 8)
- ARID1B (AT-rich interaction domain 1B)
- KIR2DS4 (killer cell immunoglobulin like receptor, two Ig domains and short cytoplasmic tail 4 (gene/pseudogene))
- IKZF4 (IKAROS family zinc finger 4)
- DNM1P46 (dynamin 1 pseudogene 46)
- SETBP1 (SET binding protein 1)
- ZEB2 (zinc finger E-box binding homeobox 2)
- RYR2 (ryanodine receptor 2)
- INSM2 (INSM transcriptional repressor 2)
- PCSK4 (proprotein convertase subtilisin/kexin type 4)
- SLK (STE20 like kinase)
- CHRNA4 (cholinergic receptor nicotinic alpha 4 subunit)
- USP40 (ubiquitin specific peptidase 40)
- TPCN2 (two pore segment channel 2)
- ZNF200 (zinc finger protein 200)
- SLC14A2 (solute carrier family 14 member 2)
- PTRH2 (peptidyl-tRNA hydrolase 2)
- SNAPC2 (small nuclear RNA activating complex polypeptide 2)
- CCKBR (cholecystokinin B receptor)
- TFRC (transferrin receptor)
- ZMIZ1 (zinc finger MIZ-type containing 1)
- MTHFD1 (methylenetetrahydrofolate dehydrogenase, cyclohydrolase and formyltetrahydrofolate synthetase 1)
- KIF5B (kinesin family member 5B)
- RAB15 (RAB15, member RAS oncogene family)
- SLC25A12 (solute carrier family 25 member 12)
- CDK19 (cyclin dependent kinase 19)
- KCNIP4 (potassium voltage-gated channel interacting protein 4)
- GNG7 (G protein subunit gamma 7)
- MICU1 (mitochondrial calcium uptake 1)
- TCF3 (transcription factor 3)
- CLSTN2 (calsyntenin 2)
- DYNLL1 (dynein light chain LC8-type 1)
- CYP17A1 (cytochrome P450 family 17 subfamily A member 1)
- TRPM3 (transient receptor potential cation channel subfamily M member 3)
- AGFG1 (ArfGAP with FG repeats 1)
- OR1N2 (olfactory receptor family 1 subfamily N member 2)
- IMPDH2 (inosine monophosphate dehydrogenase 2)
- CPA6 (carboxypeptidase A6)
- MYL12A (myosin light chain 12A)
- APC (APC regulator of Wnt signaling pathway)
- H2AC17 (H2A clustered histone 17)
- ECHS1 (enoyl-CoA hydratase, short chain 1)
- CHRNB2 (cholinergic receptor nicotinic beta 2 subunit)
- HSPD1 (heat shock protein family D (Hsp60) member 1)
- NLK (nemo like kinase)
- PMM1 (phosphomannomutase 1)
- GPR143 (G protein-coupled receptor 143)
- MOCS2 (molybdenum cofactor synthesis 2)
- BCR (BCR activator of RhoGEF and GTPase)
- ZBTB18 (zinc finger and BTB domain containing 18)
- STAT5A (signal transducer and activator of transcription 5A)
- EIF4A3 (eukaryotic translation initiation factor 4A3)
- ST3GAL1 (ST3 beta-galactoside alpha-2,3-sialyltransferase 1)
- PLA2G7 (phospholipase A2 group VII)
- WDR83 (WD repeat domain 83)
- MLKL (mixed lineage kinase domain like pseudokinase)
- ITPK1 (inositol-tetrakisphosphate 1-kinase)
- TRIM24 (tripartite motif containing 24)
- LTBP4 (latent transforming growth factor beta binding protein 4)
- MC3R (melanocortin 3 receptor)
- RHOA (ras homolog family member A)
- PRKAR1A (protein kinase cAMP-dependent type I regulatory subunit alpha)
- ZNF672 (zinc finger protein 672)
- WFDC10B (WAP four-disulfide core domain 10B)
- RASA2 (RAS p21 protein activator 2)
- ARHGDIG (Rho GDP dissociation inhibitor gamma)
- LRCH4 (leucine rich repeats and calponin homology domain containing 4)
- RNF212 (ring finger protein 212)
- SEC22C (SEC22 homolog C, vesicle trafficking protein)
- RNF145 (ring finger protein 145)
- CRNN (cornulin)
- SLC34A2 (solute carrier family 34 member 2)
- GZMH (granzyme H)
- ANXA4 (annexin A4)
- CHI3L1 (chitinase 3 like 1)
- TMED7 (transmembrane p24 trafficking protein 7)
- TRIM17 (tripartite motif containing 17)
- PHF6 (PHD finger protein 6)
- ZNF236 (zinc finger protein 236)
- ZBTB3 (zinc finger and BTB domain containing 3)
- PRDM5 (PR/SET domain 5)
- RSAD1 (radical S-adenosyl methionine domain containing 1)
- ACADL (acyl-CoA dehydrogenase long chain)
- SMARCA4 (SWI/SNF related BAF chromatin remodeling complex subunit ATPase 4)
- FOXD3 (forkhead box D3)
- TRIM27 (tripartite motif containing 27)
- PHACTR1 (phosphatase and actin regulator 1)
- PRRG4 (proline rich and Gla domain 4)
- TRIM23 (tripartite motif containing 23)
- HOXA4 (homeobox A4)
- HNF4G (hepatocyte nuclear factor 4 gamma)
- PLPP1 (phospholipid phosphatase 1)
- ESRRA (estrogen related receptor alpha)
- MYB (MYB proto-oncogene, transcription factor)
- PIK3R5 (phosphoinositide-3-kinase regulatory subunit 5)
- FBXW2 (F-box and WD repeat domain containing 2)
- EBF1 (EBF transcription factor 1)
- SLC23A1 (solute carrier family 23 member 1)
- RNF34 (ring finger protein 34)
- TXN (thioredoxin)
- EHBP1 (EH domain binding protein 1)
- NHLH2 (nescient helix-loop-helix 2)
- UBE3A (ubiquitin protein ligase E3A)
- HNRNPH3 (heterogeneous nuclear ribonucleoprotein H3)
- TRIM60 (tripartite motif containing 60)
- CNNM4 (cyclin and CBS domain divalent metal cation transport mediator 4)
- FCRLA (Fc receptor like A)
- MAPRE2 (microtubule associated protein RP/EB family member 2)
